Organism: Mus musculus
Source: Gene Ontology annotations
Aspect: biological process
Evidence codes: IBA biological aspect of ancestor; IDA direct assay; IEA electronic annotation; ISO sequence orthology; ISS sequence or structural similarity

Genes annotated directly (12):
- Cpeb2 (cytoplasmic polyadenylation element binding protein 2): involved in, IDA PMID:18752464; IBA; ISO
- Eif2ak2 (eukaryotic translation initiation factor 2-alpha kinase 2): involved in, ISS; IEA; ISO
- Parp16 (poly (ADP-ribose) polymerase family, member 16): involved in, IEA; ISO
- Rbm24 (RNA binding motif protein 24): involved in, ISS; IEA; ISO
- Htatip2 (HIV-1 Tat interactive protein 2): involved in, ISS; ISO
- Cpeb3 (cytoplasmic polyadenylation element binding protein 3): involved in, IBA
- Nmnat2 (nicotinamide nucleotide adenylyltransferase 2): acts upstream of or within, ISO | involved in, IEA; ISO
- Alkbh3 (alkB homolog 3, alpha-ketoglutarate-dependent dioxygenase): involved in, ISO
- Fmr1 (fragile X messenger ribonucleoprotein 1): involved in, IDA PMID:11376146
- Cpeb1 (cytoplasmic polyadenylation element binding protein 1): involved in, IDA PMID:18752464; IBA; ISO
- Unk (unkempt family zinc finger): involved in, IEA
- Cpeb4 (cytoplasmic polyadenylation element binding protein 4): involved in, IBA

Further genes annotated to more specific terms (4):
Dap, Dapl1, Habp4, Serbp1

GO term: negative regulation of cytoplasmic translation
Any process that stops, prevents or reduces the frequency, rate or extent of cytoplasmic translation.
Identifier: GO:2000766
Parent terms: is a negative regulation of translation; is a regulation of cytoplasmic translation
Regulates: negatively regulates cytoplasmic translation
Child terms with annotated genes: cytosolic ribosome hibernation (4); negative regulation of cytoplasmic translational elongation (2)
